Organism: Mus musculus
Source: MSigDB 2026.2.Mm, GO biological process

Members (18):
- Kdm5a (lysine demethylase 5A)
- Rrp8 (ribosomal RNA processing 8)
- Baz2a (bromodomain adjacent to zinc finger domain, 2A)
- Ubtf (upstream binding transcription factor, RNA polymerase I)
- Sirt2 (sirtuin 2)
- Jarid2 (jumonji and AT-rich interaction domain containing 2)
- Phf2 (PHD finger protein 2)
- Ezh1 (enhancer of zeste 1 polycomb repressive complex 2 subunit)
- Smarca5 (SNF2 related chromatin remodeling ATPase 5)
- Bend3 (BEN domain containing 3)
- Eed (embryonic ectoderm development)
- Suz12 (SUZ12 polycomb repressive complex 2 subunit)
- Ehmt1 (euchromatic histone methyltransferase 1)
- H1f2 (H1.2 linker histone, cluster member)
- Phf8 (PHD finger protein 8)
- Ezh2 (enhancer of zeste 2 polycomb repressive complex 2 subunit)
- Suv39h1 (suppressor of variegation 3-9 1)
- Sirt1 (sirtuin 1)

Gene set: GOBP_FACULTATIVE_HETEROCHROMATIN_FORMATION
facultative heterochromatin formation
Exact source: GO:0140718
